Gene list: Muromonab
Species: Homo sapiens
Database: Harmonizome dataset DrugBank Drug Targets
Link: http://www.drugbank.ca/drugs/DB00075
Set type: drug
Association: protein-drug associations by manual literature curation
Measurement: association by literature curation

Genes (15):
- C1R (complement C1r)
- CD3D (CD3 delta subunit of T-cell receptor complex)
- C1S (complement C1s)
- C1QC (complement C1q C chain)
- FCGR2B (Fc gamma receptor IIb)
- FCGR3A (Fc gamma receptor IIIa)
- CD3G (CD3 gamma subunit of T-cell receptor complex)
- FCGR2C (Fc gamma receptor IIc (gene/pseudogene))
- CD3E (CD3 epsilon subunit of T-cell receptor complex)
- C1QB (complement C1q B chain)
- FCGR2A (Fc gamma receptor IIa)
- C1QA (complement C1q A chain)
- CD247 (CD247 molecule)
- FCGR1A (Fc gamma receptor Ia)
- FCGR3B (Fc gamma receptor IIIb)
